Disease: Renal Cell Carcinoma 1
Species: Rattus norvegicus
Database: Rat Genome Database disease ontology annotations
Identifier: DOID:9006972
Parent terms: is a renal cell carcinoma
Evidence codes: ISO sequence orthology

Genes annotated directly (1):
- Met (MET proto-oncogene, receptor tyrosine kinase): ISO from ClinVar PMID:14559814
